Organism: Macaca mulatta
Source: Gene Ontology annotations
Aspect: cellular component
Evidence codes: IBA biological aspect of ancestor; IEA electronic annotation

Genes annotated directly (2):
- PRPH (peripherin): is active in, IBA
- UPP2 (uridine phosphorylase 2): located in, IEA

GO term: type III intermediate filament
A type of intermediate filament, typically made up of one or more of the proteins vimentin, desmin, glial fibrillary acidic protein (GFAP), and peripherin. Unlike the keratins, the type III proteins can form both homo- and heteropolymeric IF filaments.
Identifier: GO:0045098
Parent terms: is a intermediate filament
